# Decreased Cochlear Inner Hair Cell Number MP:0004396

Organism: Mus musculus
Source: Enrichr library MGI Mammalian Phenotype Level 4 2024
Set type: genes associated with a phenotype
Resource: http://www.informatics.jax.org/

Genes (11):
Hr, Srrm4, Igf1r, Slc12a2, Slc44a2, Slc17a8, Six1, Cdh23, Map3k1, Cdkn2d, Tmem43
